Set: positive regulation of synaptic transmission (GO:0050806)
Species: Drosophila melanogaster
Database: FlyEnrichr library GO Biological Process GeneRIF Predicted zscore
Set type: genes predicted for the term from their co-expression with genes already linked to it

Genes (108):
- Cadps (Calcium-dependent secretion activator)
- Lar (Leukocyte-antigen-related-like)
- 5-HT2B (5-hydroxytryptamine (serotonin) receptor 2B)
- ths (thisbe)
- bchs (blue cheese)
- Pur-alpha (Purine-rich binding protein-alpha)
- Oamb (Octopamine receptor in mushroom bodies)
- Rbp (RIM-binding protein)
- DopEcR (Dopamine/Ecdysteroid receptor)
- Ten-a (Tenascin accessory)
- Dab (Disabled)
- boss (bride of sevenless)
- bab2 (bric a brac 2)
- Mob2 (Mob2)
- siz (schizo)
- Schip1 (Schwannomin interacting protein 1)
- unc80 (uncoordinated 80)
- unc79 (uncoordinated 79)
- Alk (Anaplastic lymphoma kinase)
- oc (ocelliless)
- shi (shibire)
- rn (rotund)
- Nrx-1 (Neurexin 1)
- dlg1 (discs large 1)
- 2mit (2mit)
- Syn (Synapsin)
- Shal (Shaker cognate l)
- rut (rutabaga)
- sca (scabrous)
- beta-Spec (beta Spectrin)
- Ggamma1 (G protein gamma subunit 1)
- lap (like-AP180)
- CASK (CASK)
- Sh (Shaker)
- Nep3 (Neprilysin 3)
- Vav (Vav guanine nucleotide exchange factor)
- Syt4 (Synaptotagmin 4)
- dnr1 (defense repressor 1)
- crb (crumbs)
- sli (slit)
- RhoGAP100F (Rho GTPase activating protein at 100F)
- Octalpha2R (alpha2-adrenergic-like octopamine receptor)
- Galphao (G protein alpha subunit o)
- Snap25 (Synaptosomal-associated protein 25kDa)
- qvr (quiver)
- Actbeta (Activin-beta)
- Piezo (piezo)
- Hs3st-A (Heparan sulfate 3-O sulfotransferase-A)
- ps (pasilla)
- Mhcl (Myosin heavy chain-like)
- csw (corkscrew)
- tutl (turtle)
- fred (friend of echinoid)
- rk (rickets)
- Cow (Carrier of Wingless)
- sky (skywalker)
- Pi4KIIIalpha (Phosphatidylinositol 4-kinase III alpha)
- Appl (beta amyloid protein precursor-like)
- brp (bruchpilot)
- EndoA (Endophilin A)
- Nf1 (Neurofibromin 1)
- Nlg3 (Neuroligin 3)
- Fife (fife)
- shot (short stop)
- Tob (Transducer of ERBB2)
- Khc-73 (Kinesin heavy chain 73)
- pan (pangolin)
- CadN (Cadherin-N)
- Pvf3 (PDGF- and VEGF-related factor 3)
- Ca-alpha1D (Ca[2+]-channel protein alpha[[1]] subunit D)
- unc-13 (unc-13)
- GluClalpha (Glutamate-gated chloride channel subunit alpha)
- sgg (shaggy)
- rg (rugose)
- Calx (Na/Ca-exchange protein)
- Lrp4 (LDL receptor related protein 4)
- sdt (stardust)
- Sema2b (Semaphorin 2b)
- side (sidestep)
- Asx (Additional sex combs)
- Nmdar1 (NMDA receptor 1)
- NaCP60E (Na channel protein 60E)
- cac (cacophony)
- Syt1 (Synaptotagmin 1)
- Lrrk (Leucine-rich repeat kinase)
- rdgB (retinal degeneration B)
- toy (twin of eyeless)
- Plc21C (Phospholipase C at 21C)
- futsch (futsch)
- Sema1a (Semaphorin 1a)
- syd (sunday driver)
- pyd (polychaetoid)
- Dscam2 (Down syndrome cell adhesion molecule 2)
- na (narrow abdomen)
- wit (wishful thinking)
- slo (slowpoke)
- mbl (muscleblind)
- Nlg2 (Neuroligin 2)
- Gfrl (Glial cell line-derived neurotrophic family receptor-like)
- Ace (Acetylcholine esterase)
- hppy (happyhour)
- CaMKII (Calcium/calmodulin-dependent protein kinase II)
- unc-104 (uncoordinated-104)
- flfl (falafel)
- hth (homothorax)
- shakB (shaking B)
- cmpy (crimpy)
- 5-HT1A (5-hydroxytryptamine (serotonin) receptor 1A)
